Organism: Homo sapiens
Source: miEAA, NPInter precursor

microRNAs (1):
hsa-mir-98

microRNA set: ADIPOR1
